excess nuclear envelope present
Schizosaccharomyces pombe, PomBase single-locus phenotype annotations

A physical cellular phenotype observed in the vegetative growth phase of the life cycle in which cells contain more nuclear envelope than normal. Excess nuclear envelopes may take the form of intranuclear membrane stacks or invaginations, or small cytoplasmic spheres that are attached to the nucleus, have double lipid bilayer membranes, and may contain structures resembling nuclear pores.

Identifier: FYPO:0001556
Synonyms: excess nuclear envelope present during vegetative growth; nuclear envelope present in greater amount
Parent terms: is a abnormal nuclear envelope morphology during vegetative growth
Child terms with annotated genes: excess nuclear envelope present during mitotic interphase (3)

Genes whose perturbation gives this phenotype (4):
- man1 (LEM domain-containing protein Man1): man1+ (wild_type, Overexpression, microscopy) PMID:22540024
- bqt4 (integral nuclear inner membrane protein Bqt4): bqt4-IDR(364-413) (other, Overexpression, microscopy) PMID:38825008
- nem1 (Nem1-Spo7 phosphatase complex catalytic subunit Nem1): nem1delta (deletion, microscopy) PMID:32848252; nem1delta (deletion, microscopy) PMID:33419777
- lem2 (LEM domain nuclear inner membrane protein Heh1/Lem2): lem2+ (wild_type, Overexpression, microscopy) PMID:22540024

Further genes annotated to more specific terms (1):
- nem2 (protein phosphatase regulator Nem2)
